hsa-miR-4496
Homo sapiens, DIANA-TarBase v9

Targets supported by PAR-CLIP (122):
- AAK1 (AP2 associated kinase 1)
- AAR2 (AAR2 splicing factor)
- AGO2 (argonaute RISC catalytic component 2)
- ANKRD17 (ankyrin repeat domain 17)
- ARF5 (ARF GTPase 5)
- ARHGEF18 (Rho/Rac guanine nucleotide exchange factor 18)
- ARID5B (AT-rich interaction domain 5B)
- ARL6IP1 (ARL6 interacting reticulophagy regulator 1)
- ARL8B (ARF like GTPase 8B)
- ASH1L (ASH1 like histone lysine methyltransferase)
- BAX (BCL2 associated X, apoptosis regulator)
- BCLAF3 (BCLAF1 and THRAP3 family member 3)
- BNIP2 (BCL2 interacting protein 2)
- BRD10 (bromodomain containing 10)
- BRD4 (bromodomain containing 4)
- BUB3 (BUB3 mitotic checkpoint protein)
- CCDC88C (coiled-coil and HOOK domain protein 88C)
- CEP170 (centrosomal protein 170)
- CIITA (class II major histocompatibility complex transactivator)
- CLOCK (clock circadian regulator)
- CNOT6 (CCR4-NOT transcription complex subunit 6)
- CPSF6 (cleavage and polyadenylation specific factor 6)
- CREBRF (CREB3 regulatory factor)
- CSDE1 (cold shock domain containing E1)
- CSNK2A1 (casein kinase 2 alpha 1)
- CTNND1 (catenin delta 1)
- DDX50 (DExD-box helicase 50)
- DPY19L1 (dpy-19 like C-mannosyltransferase 1)
- DYNLL2 (dynein light chain LC8-type 2)
- EP300 (EP300 lysine acetyltransferase)
- FAM117A (family with sequence similarity 117 member A)
- FAM199X (family with sequence similarity 199, X-linked)
- FBXO5 (F-box protein 5)
- FMNL3 (formin like 3)
- GPR180 (G protein-coupled receptor 180)
- GRIA3 (glutamate ionotropic receptor AMPA type subunit 3)
- HBP1 (HMG-box transcription factor 1)
- HEATR5A (HEAT repeat containing 5A)
- HIPK2 (homeodomain interacting protein kinase 2)
- HLA-DRA (major histocompatibility complex, class II, DR alpha)
- HOXB4 (homeobox B4)
- HVCN1 (hydrogen voltage gated channel 1)
- IFIH1 (interferon induced with helicase C domain 1)
- IGF1 (insulin like growth factor 1)
- IKZF2 (IKAROS family zinc finger 2)
- ITGA4 (integrin subunit alpha 4)
- ITPRID2 (ITPR interacting domain containing 2)
- JCHAIN (joining chain of multimeric IgA and IgM)
- KAT6A (lysine acetyltransferase 6A)
- KMT2A (lysine methyltransferase 2A)
- LAPTM4A (lysosomal protein transmembrane 4 alpha)
- LCOR (ligand dependent nuclear receptor corepressor)
- LDHA (lactate dehydrogenase A)
- LMNB1 (lamin B1)
- LONP2 (lon peptidase 2, peroxisomal)
- LRRC57 (leucine rich repeat containing 57)
- MBD5 (methyl-CpG binding domain protein 5)
- MKNK2 (MAPK interacting serine/threonine kinase 2)
- MON2 (MON2 regulator of endosome-to-Golgi trafficking)
- MRFAP1 (Morf4 family associated protein 1)
- MTCL2 (microtubule crosslinking factor 2)
- MTF2 (metal response element binding transcription factor 2)
- MTMR12 (myotubularin related protein 12)
- NCOA1 (nuclear receptor coactivator 1)
- NEMF (nuclear export mediator factor)
- NFYC (nuclear transcription factor Y subunit gamma)
- NR3C1 (nuclear receptor subfamily 3 group C member 1)
- NUDT15 (nudix hydrolase 15)
- NUP153 (nucleoporin 153)
- NUP58 (nucleoporin 58)
- PCGF5 (polycomb group ring finger 5)
- PMS2 (PMS1 homolog 2, mismatch repair system component)
- POLK (DNA polymerase kappa)
- POP4 (POP4 ribonuclease P/MRP subunit)
- PPP1R15B (protein phosphatase 1 regulatory subunit 15B)
- PRDM2 (PR/SET domain 2)
- PSIP1 (PC4 and SRSF1 interacting protein 1)
- RAB10 (RAB10, member RAS oncogene family)
- RAB11FIP1 (RAB11 family interacting protein 1)
- RBBP6 (RB binding protein 6, ubiquitin ligase)
- RDX (radixin)
- REST (RE1 silencing transcription factor)
- RFX7 (regulatory factor X7)
- RNF19A (ring finger protein 19A, RBR E3 ubiquitin protein ligase)
- RPS6KA3 (ribosomal protein S6 kinase A3)
- RTL8C (retrotransposon Gag like 8C)
- S1PR2 (sphingosine-1-phosphate receptor 2)
- SC5D (sterol-C5-desaturase)
- SERTAD2 (SERTA domain containing 2)
- SGMS1 (sphingomyelin synthase 1)
- SHOC2 (SHOC2 leucine rich repeat scaffold protein)
- SIK2 (salt inducible kinase 2)
- SKP1 (S-phase kinase associated protein 1)
- SLC15A4 (solute carrier family 15 member 4)
- SLC2A3 (solute carrier family 2 member 3)
- SLC39A9 (solute carrier family 39 member 9)
- SLC5A3 (solute carrier family 5 member 3)
- SLC7A11 (solute carrier family 7 member 11)
- SMAD7 (SMAD family member 7)
- SNRNP40 (small nuclear ribonucleoprotein U5 subunit 40)
- SORL1 (sortilin related receptor 1)
- SOS1 (SOS Ras/Rac guanine nucleotide exchange factor 1)
- SPCS3 (signal peptidase complex subunit 3)
- STARD13 (StAR related lipid transfer domain containing 13)
- STAT3 (signal transducer and activator of transcription 3)
- STK26 (serine/threonine kinase 26)
- SYNE1 (spectrin repeat containing nuclear envelope protein 1)
- TAOK1 (TAO kinase 1)
- TAPBP (TAP binding protein)
- TBL1XR1 (TBL1X/Y related 1)
- TM9SF3 (transmembrane 9 superfamily member 3)
- TPM4 (tropomyosin 4)
- TRIB1 (tribbles pseudokinase 1)
- TSPYL4 (TSPY like 4)
- UBE2D3 (ubiquitin conjugating enzyme E2 D3)
- UHMK1 (U2AF homology motif kinase 1)
- USPL1 (ubiquitin specific peptidase like 1)
- UTP4 (UTP4 small subunit processome component)
- ZBTB20 (zinc finger and BTB domain containing 20)
- ZCCHC3 (zinc finger CCHC-type containing 3)
- ZMYND8 (zinc finger MYND-type containing 8)
- ZXDA (zinc finger X-linked duplicated A)
